# cell adhesion molecules

Organism: Homo sapiens
Source: Harmonizome dataset KEGG Pathways
Set type: pathway
Association: protein-pathway associations from curated pathways
Measurement: association by literature curation

disease cluster belonging to disease group cardiovascular (Genetic Association Database)

Genes (133):
- CLDN20 (claudin 20)
- CD28 (CD28 molecule)
- CLDN22 (claudin 22)
- CLDN23 (claudin 23)
- ICAM1 (intercellular adhesion molecule 1)
- HLA-DQB2 (major histocompatibility complex, class II, DQ beta 2)
- ESAM (endothelial cell adhesion molecule)
- HLA-DQA1 (major histocompatibility complex, class II, DQ alpha 1)
- ITGB8 (integrin subunit beta 8)
- ITGA6 (integrin subunit alpha 6)
- CLDN2 (claudin 2)
- CD40 (CD40 molecule)
- CLDN3 (claudin 3)
- CNTNAP1 (contactin associated protein 1)
- HLA-DOB (major histocompatibility complex, class II, DO beta)
- PDCD1LG2 (programmed cell death 1 ligand 2)
- HLA-F (major histocompatibility complex, class I, F)
- CD6 (CD6 molecule)
- CLDN15 (claudin 15)
- CADM1 (cell adhesion molecule 1)
- ITGA9 (integrin subunit alpha 9)
- CD80 (CD80 molecule)
- CLDN7 (claudin 7)
- HLA-DQA2 (major histocompatibility complex, class II, DQ alpha 2)
- CDH5 (cadherin 5)
- CLDN9 (claudin 9)
- CNTNAP2 (contactin associated protein 2)
- VCAM1 (vascular cell adhesion molecule 1)
- NECTIN1 (nectin cell adhesion molecule 1)
- CDH15 (cadherin 15)
- CLDN6 (claudin 6)
- NECTIN2 (nectin cell adhesion molecule 2)
- HLA-DOA (major histocompatibility complex, class II, DO alpha)
- SELE (selectin E)
- MADCAM1 (mucosal vascular addressin cell adhesion molecule 1)
- CLDN17 (claudin 17)
- OCLN (occludin)
- SIGLEC1 (sialic acid binding Ig like lectin 1)
- CD2 (CD2 molecule)
- CLDN8 (claudin 8)
- SDC4 (syndecan 4)
- HLA-G (major histocompatibility complex, class I, G)
- NEGR1 (neuronal growth regulator 1)
- HLA-A (major histocompatibility complex, class I, A)
- NLGN2 (neuroligin 2)
- GLG1 (golgi glycoprotein 1)
- HLA-DPA1 (major histocompatibility complex, class II, DP alpha 1)
- ALCAM (activated leukocyte cell adhesion molecule)
- HLA-E (major histocompatibility complex, class I, E)
- CTLA4 (cytotoxic T-lymphocyte associated protein 4)
- HLA-DRB1 (major histocompatibility complex, class II, DR beta 1)
- CD274 (CD274 molecule)
- NLGN1 (neuroligin 1)
- CLDN11 (claudin 11)
- JAM3 (junctional adhesion molecule 3)
- ITGB2 (integrin subunit beta 2)
- NRXN1 (neurexin 1)
- PDCD1 (programmed cell death 1)
- CDH4 (cadherin 4)
- PTPRC (protein tyrosine phosphatase receptor type C)
- ICOSLG (inducible T cell costimulator ligand)
- ITGB1 (integrin subunit beta 1)
- CD8B (CD8 subunit beta)
- CDH2 (cadherin 2)
- CD86 (CD86 molecule)
- NFASC (neurofascin)
- CNTN1 (contactin 1)
- HLA-DRB3 (major histocompatibility complex, class II, DR beta 3)
- PVR (PVR cell adhesion molecule)
- HLA-B (major histocompatibility complex, class I, B)
- HLA-DPB1 (major histocompatibility complex, class II, DP beta 1)
- F11R (F11 receptor)
- CD226 (CD226 molecule)
- NCAM1 (neural cell adhesion molecule 1)
- MPZL1 (myelin protein zero like 1)
- PTPRF (protein tyrosine phosphatase receptor type F)
- CD276 (CD276 molecule)
- ICAM3 (intercellular adhesion molecule 3)
- VCAN (versican)
- CDH3 (cadherin 3)
- NRXN2 (neurexin 2)
- CLDN10 (claudin 10)
- CD40LG (CD40 ligand)
- CD8A (CD8 subunit alpha)
- PTPRM (protein tyrosine phosphatase receptor type M)
- ITGAL (integrin subunit alpha L)
- CLDN14 (claudin 14)
- CDH1 (cadherin 1)
- NRXN3 (neurexin 3)
- L1CAM (L1 cell adhesion molecule)
- SELPLG (selectin P ligand)
- CADM3 (cell adhesion molecule 3)
- SPN (sialophorin)
- CD22 (CD22 molecule)
- HLA-DQB1 (major histocompatibility complex, class II, DQ beta 1)
- HLA-DRB5 (major histocompatibility complex, class II, DR beta 5)
- SELL (selectin L)
- SDC2 (syndecan 2)
- CD4 (CD4 molecule)
- CD99 (CD99 molecule (Xg blood group))
- CLDN19 (claudin 19)
- CD34 (CD34 molecule)
- CLDN5 (claudin 5)
- HLA-DMB (major histocompatibility complex, class II, DM beta)
- CNTN2 (contactin 2)
- HLA-DRA (major histocompatibility complex, class II, DR alpha)
- HLA-C (major histocompatibility complex, class I, C)
- ITGA4 (integrin subunit alpha 4)
- SDC3 (syndecan 3)
- ITGAV (integrin subunit alpha V)
- PECAM1 (platelet and endothelial cell adhesion molecule 1)
- CLDN18 (claudin 18)
- HLA-DRB4 (major histocompatibility complex, class II, DR beta 4)
- JAM2 (junctional adhesion molecule 2)
- ICOS (inducible T cell costimulator)
- CLDN16 (claudin 16)
- SELP (selectin P)
- NRCAM (neuronal cell adhesion molecule)
- NEO1 (neogenin 1)
- MAG (myelin associated glycoprotein)
- MPZ (myelin protein zero)
- SDC1 (syndecan 1)
- ITGAM (integrin subunit alpha M)
- ITGB7 (integrin subunit beta 7)
- HLA-DMA (major histocompatibility complex, class II, DM alpha)
- NLGN3 (neuroligin 3)
- CLDN1 (claudin 1)
- CD58 (CD58 molecule)
- NECTIN3 (nectin cell adhesion molecule 3)
- ITGA8 (integrin subunit alpha 8)
- ICAM2 (intercellular adhesion molecule 2)
- NCAM2 (neural cell adhesion molecule 2)
- CLDN4 (claudin 4)
